UV-damage excision repair
Candida parapsilosis CDC317, Gene Ontology annotations

A DNA repair process that is initiated by an endonuclease that introduces a single-strand incision immediately 5' of a UV-induced damage site. UV-damage excision repair acts on both cyclobutane pyrimidine dimers (CPDs) and pyrimidine-pyrimidone 6-4 photoproducts (6-4PPs).

Identifier: GO:0070914
Synonyms: UV-damaged DNA endonuclease-dependent excision repair; UVDE-dependent excision repair; UVER
Parent terms: is a DNA repair; is a cellular response to UV
Child terms with annotated genes: DNA synthesis involved in UV-damage excision repair (2)
Aspect: biological process
Evidence codes: IEA electronic annotation

Genes annotated directly: acts upstream of or within, IEA (10):
- CPAR2_204230 (multifunctional nuclease)
- CPAR2_303960 (E2 ubiquitin-conjugating protein)
- CPAR2_700330 (ATP-dependent 3'-5' DNA helicase)
- POL30 (proliferating cell nuclear antigen)
- RAD14 (Rad14p)
- RFC1 (replication factor C subunit 1)
- RFC2 (replication factor C subunit 2)
- RFC3 (replication factor C subunit 3)
- RFC4 (replication factor C subunit 4)
- RFC5 (replication factor C subunit 5)

Further genes annotated to more specific terms (2):
HYS2 POL3
